decreased level of mitotically up-regulated gene mRNA during vegetative growth
Schizosaccharomyces pombe, PomBase single-locus phenotype annotations

A cell phenotype observed in the vegetative growth phase of the life cycle in which the amount of one or more mitotically up-regulated RNAs measured in a cell is lower than normal (i.e. lower than observed in wild-type cells).

Identifier: FYPO:0004878
Synonyms: decreased level of mitotically up-regulated gene RNA during vegetative growth; decreased level of mitotically up-regulated gene transcripts during vegetative growth; decreased level of mitotically upregulated gene mRNA during vegetative growth; reduced level of mitotically up-regulated gene mRNA during vegetative growth
Parent terms: is a decreased RNA level during vegetative growth

Genes whose perturbation gives this phenotype (1):
- sep1 (DNA-binding forkhead transcription factor Sep1): sep1delta (deletion, transcript expression level) PMID:25847133
